Transcription factor: Myt1 (myelin transcription factor 1)
Species: Mus musculus
Database: DoRothEA, low-confidence levels D and E
Confidence scale: A (highest, curated) to E (lowest, predicted from motifs or co-expression)

Confidence E, positive mode of regulation (260):
Abcc8, Abcg4, Ache, Actl6b, Add2, Amer2, Amer3, Ap3b2, Aplp1, Arhgap36, Arhgef4, Arpp21, Arvcf, Arx, Atcay, Atp1a3, Atp2b3, Atp6v0e2, Atp8a2, Baiap3, Brinp1, Bsn, Ca10, Cacna1a, Cacna1b,
Cacna1d, Cacng2, Cacng7, Caly, Camk2b, Camk2g, Camk2n2, Camk4, Carmil3, Caskin1, Cbln2, Ccdc187, Cdh10, Cdh22, Cdk5r2, Celf3, Celf4, Celsr3, Cend1, Chga, Chgb, Chrnb2, Chst8, Ckmt1, Cnih2,
Col4a3, Col4a4, Cplx2, Cpne6, Ctnna2, D130043K22Rik, D630023F18Rik, Dcx, Ddx25, Dgkk, Diras2, Dll3, Dnajc6, Dpysl5, Dscam, Eef1a2, Elavl3, Elavl4, Erich3, Etnppl, Faim2, Fam163a, Fam222a, Fbll1, Fbxl16,
Fbxo2, Fndc9, Frmpd1, Frmpd2, Fstl5, Fut9, Gabra3, Gabra6, Gabrg2, Galnt14, Gap43, Gdap1l1, Gfap, Glra2, Gnao1, Gng3, Gng4, Gpr158, Gramd1b, Gria2, Grin1, Grm4, Hao2, Hcn1, Hcn2,
Hpcal4, Hs3st5, Ina, Insm1, Jakmip1, Jph3, Kcnc1, Kcnh2, Kcnj5, Kcnj6, Kcnj9, Kcnk10, Kcnq2, Kif1a, Kif5a, Kndc1, Krt27, Ksr2, Lgi3, Lhfpl4, Lix1, Lmtk3, Lrrc55, Map7d2, Mapk8ip2,
Marchf4, Mast1, Megf11, Mllt11, Mybphl, Myt1l, Nalcn, Ncan, Ndrg4, Nefl, Neurod1, Ngb, Nkx2-2, Nmnat2, Nol4, Nos1, Npm2, Nrcam, Nrsn1, Nyap1, Ogdhl, Olfm3, Opalin, Oprd1, P2rx6,
Pacsin1, Pcdh8, Pianp, Plch2, Plppr5, Pnoc, Ppm1e, Ppp2r2c, Prr36, Psd, Ptprn, Pvalb, Rab3a, Rab3b, Rab3c, Ralyl, Rap1gap, Rgs7, Rimbp2, Rims2, Rit2, Rph3a, Rundc3a, Samd11, Scamp5,
Scg3, Scg5, Scgn, Scn1a, Scn2a, Scn3b, Scrt1, Septin3, Sertm1, Sez6, Sez6l, Sgsm1, Sh3gl2, Shisa7, Shisa8, Slc10a4, Slc10a4-ps, Slc12a5, Slc17a6, Slc1a6, Slc4a10, Slc6a17, Slc7a14, Slc9a7, Slit1,
Snap25, Snap91, Sncb, Sntg1, Sphkap, Spock3, St8sia3, St8sia5, Stmn2, Stxbp5l, Sult4a1, Susd4, Sv2c, Svop, Syn1, Syngr3, Synpr, Syp, Syt13, Syt14, Syt4, Syt5, Syt6, Tagln3, Tceal3,
Tceal5, Tceal6, Tlcd3b, Tm4sf4, Tmcc2, Tmem130, Tmem132d, Tmem145, Tmem151a, Tmem151b, Tmem179, Tmem63c, Tnr, Trh, Trim67, Trpm3, Ttbk1, Tubb4a, Uchl1, Ugt3a1, Ugt3a2, Unc13a, Unc5a, Unc79, Unc80,
Vat1l, Vgf, Vstm2l, Vwc2, Xkr7, Zdhhc22, Zfp804a, Zfr2, Zic4, Zic5
